Organism: Rattus norvegicus
Source: MSigDB C2, Enrichment Map gene sets
Note: members projected from human orthologs

Genes (36):
Casp3, Ikbkb, Pik3cd, Btk, Map2k7, Mapk11, Rfc1, Ikbkg, Pdpk1, Cflar, Smpd1, Pik3r3, Map2k6, Mapk14, Ezr, Birc2, Syk, Fadd, Casp8, Ripk1, Pik3r1, Fas, Faim2, Mapk9, Src,
Pik3cb, Mapk8, Akt1, Cltc, Map3k1, Pik3r2, Mapk10, Bid, Faslg, Birc3, Chuk

Pathway: PID_FAS_PATHWAY
